# L-165041

Organism: Homo sapiens
Source: Probes & Drugs

Targets (13):
- LMNA (lamin A/C): biochemical pActivity 4.9
- PPARD (peroxisome proliferator activated receptor delta): agonist; biochemical pActivity 8.2; cellular pActivity 7.54
- CYP1A2 (cytochrome P450 family 1 subfamily A member 2): biochemical pActivity 4.5
- CHRM1 (cholinergic receptor muscarinic 1): biochemical pActivity 6.9
- PPARG (peroxisome proliferator activated receptor gamma): biochemical pActivity 5.26; cellular pActivity 5.88
- MAPT (microtubule associated protein tau): biochemical pActivity 4.75
- PPARA (peroxisome proliferator activated receptor alpha): biochemical pActivity 5.0; cellular pActivity 6.0
- BLM (BLM RecQ like helicase): biochemical pActivity 4.3
- CYP2C9 (cytochrome P450 family 2 subfamily C member 9): biochemical pActivity 5.0
- AMPC: biochemical pActivity 4.35
- NFO: biochemical pActivity 5.3
- NFKB1 (nuclear factor kappa B subunit 1): biochemical pActivity 5.0
- FABP2 (fatty acid binding protein 2): biochemical pActivity 5.14
